Organism: Homo sapiens
Source: miEAA, NPInter precursor

microRNAs (1):
hsa-mir-30c-1

microRNA set: TBK1
